Organism: Homo sapiens
Source: Human Protein Atlas

Genes (2):
- AMD1 (adenosylmethionine decarboxylase 1)
- SRM

Gene class: Spermidine biosynthesis
